Organism: Xenopus laevis
Source: Gene Ontology annotations
Aspect: biological process
Evidence codes: IEA electronic annotation; ISS sequence or structural similarity

Genes annotated directly (3):
- tbk1.L (TANK binding kinase 1 L homeolog): acts upstream of or within, ISS
- traf3.L (TNF receptor associated factor 3 L homeolog): acts upstream of or within, IEA
- traf3.S (TNF receptor associated factor 3 S homeolog): acts upstream of or within, IEA

Further genes annotated to more specific terms (6):
- ctps1.L (CTP synthase 1 L homeolog)
- ctps1.S (CTP synthase 1 S homeolog)
- gapdh.S (glyceraldehyde-3-phosphate dehydrogenase S homeolog)
- gpatch3.L (G-patch domain containing 3 L homeolog)
- ikbke.L (inhibitor of nuclear factor kappa B kinase subunit epsilon L homeolog)
- tlr3.L (toll like receptor 3 L homeolog)

GO term: regulation of type I interferon production
Any process that modulates the frequency, rate, or extent of interferon type I production. Type I interferons include the interferon-alpha, beta, delta, episilon, zeta, kappa, tau, and omega gene families.
Identifier: GO:0032479
Synonyms: regulation of type I IFN production
Parent terms: is a regulation of cytokine production
Regulates: regulates type I interferon production
Child terms with annotated genes: negative regulation of type I interferon production (3); positive regulation of type I interferon production (4); regulation of interferon-beta production (3)
